Respiratory Morbidity
Homo sapiens, Harmonizome dataset DisGeNET Gene-Disease Associations

Link: https://www.disgenet.org/browser/0/1/0/C1301752
Set type: disease
Association: gene-disease associations curated from genetic association studies
Measurement: genetic association by data aggregation from genome-wide association and other genetic association studies

Genes (16):
ACE2, CEACAM3, CEACAM5, CEACAM7, CFTR, CXCL8, IL10, MBL2, MMP16, MUC5AC, NOS2, PPARG, PSG2, SCGB1A1, SFTPC, VDR
